GO term: DNA ligase activity
Species: Candidozyma auris
Database: Gene Ontology annotations
Description: Catalysis of the formation of a phosphodiester bond between the 3'-hydroxyl group at the end of one DNA chain and the 5'-phosphate group at the end of another. This reaction requires an energy source such as ATP or NAD+.
Identifier: GO:0003909
Parent terms: is a ligase activity, forming phosphoric ester bonds; is a catalytic activity, acting on DNA
Child terms with annotated genes: DNA ligase (ATP) activity (2)
Aspect: molecular function
Evidence codes: IEA electronic annotation

Genes annotated directly (1):
- B9J08_002845: enables, IEA

Further genes annotated to more specific terms (2):
CJI97_002901 CJI97_000922
